GO term: transferase activity, transferring phosphorus-containing groups
Species: Candida albicans SC5314
Database: Gene Ontology annotations
Description: Catalysis of the transfer of a phosphorus-containing group from one compound (donor) to another (acceptor).
Identifier: GO:0016772
Parent terms: is a transferase activity
Child terms with annotated genes: kinase activity (184); phosphotransferase activity, alcohol group as acceptor (171); phosphotransferase activity, carboxyl group as acceptor (5); phosphotransferase activity, nitrogenous group as acceptor (3); phosphotransferase activity, phosphate group as acceptor (10); diphosphotransferase activity (6); nucleotidyltransferase activity (61); phosphotransferase activity, for other substituted phosphate groups (11)
Aspect: molecular function
Evidence codes: IEA electronic annotation; IGI genetic interaction; IMP mutant phenotype; ISS sequence or structural similarity

Genes annotated directly (4):
- YPD1 (Ypd1p): enables, IGI with SGD:S000002394 PMID:10923027
- CDS1 (phosphatidate cytidylyltransferase): enables, IEA
- IPT1 (inositolphosphotransferase): enables, IMP PMID:16246085; ISS PMID:16048959
- PDK2 (protein kinase): enables, IEA

Further genes annotated to more specific terms (262):
PAN3, DPB2, CAALFM_C505350WA, RPA12, CAALFM_C105650WA, PHO85, CAALFM_CR06450WA, LCB4, PFK1, CAALFM_C403040WA, CAALFM_C303840CA, FAB1, CAALFM_C401090CA, CAALFM_C208380CA, CAALFM_CR00350WA, CAALFM_CR06040WA, HRK1, TPK1, DBF2, CAALFM_C106360WA, RPB8, FUN31, CAALFM_C702220CA, SHA3, GPI13,
CAALFM_C110950CA, FPK1, CAALFM_C210700CA, UAP1, CWR1, CKA1, GAL1, IPL1, NPR1, POL1, IRE1, NIK1, PCT1, ARO1, PAPALPHA, CAALFM_C306110CA, PIKALPHA, CST20, PKC1, RIM111, FRK1, DCR1, BCK1, TPT1, VIP1,
CAALFM_C302260CA, CAALFM_C105230WA, CAALFM_C102320CA, RPA135, CAALFM_CR08550WA, CAALFM_C112820CA, CDC19, CAALFM_C700060CA, PFK2, FHL1, SKY2, MSS4, PIKA, ALG7, THG1, IME2, RPC11, SNF1, APA2, CAALFM_C202290CA, SCH9, RPO41, TEL1, CMK1, CAALFM_CR04230WA,
SKY1, CAALFM_C110280CA, CAALFM_C111790WA, CAALFM_C105370CA, CAALFM_C203760CA, PRR2, RTK1, MKK2, CAALFM_C701230CA, RPB7, HXK1, AKL1, UGP1, DUN1, PTK2, GUK1, POL32, RPB11, CAALFM_C400880WA, CDC15, GLK4, MKC1, CAALFM_C103470CA, CKA2, CAALFM_C207530CA,
CAALFM_C113270WA, RBK1, CAALFM_C602190CA, MET14, RPC19, CBK1, PRS1, TOR1, CLA4, SSN3, GPI7, YCK2, CAALFM_C110730WA, LYS5, CR_05370W_A, CAALFM_C206080CA, RPC10, HOM3, CAALFM_C602980CA, CCN1, RIO2, SAK1, CAALFM_C701320WA, CDC5, MET3,
KSP1, HOM6, RPB4, PBS2, VPS15, HSL1, GUT1, URA6, CAALFM_C105980WA, TPK2, PRO1, PEL1, HGC1, YPK1, RAD53, PGK1, CDC7, SLN1, POS5, ADK1, EPT1, DBF4, TERT, PRK1, ENV7,
CDC6, CHK1, REV1, CAALFM_C100100CA, MCD4, RPC40, HXK2, CAALFM_C601750CA, CAALFM_C503150WA, RPO21, HRR25, BUB1, MPS1, CGT1, CRK1, CAALFM_C107640CA, CAALFM_C105360CA, RCK2, CDC28, CAALFM_C305300CA, SRB1, CHO1, GIN4, CAALFM_C504990WA, CAALFM_C402620CA,
EST3, HBR1, GAL7, FAD1, ARG5,6, GLK1, PAP1, CSK1, CAALFM_C702160WA, POL2, IPK1, RIM11, POL3, CAALFM_C500260WA, CAALFM_C503840WA, UBA4, SSK2, POM1, CAALFM_C105160CA, SWE1, YAK1, THI20, KIN3, IPK2, CEK2,
CAALFM_C101590CA, YNK1, STE11, CAALFM_C505130CA, BUD32, MOB2, LIG1, CLG1, HST7, KCS1, CAALFM_C301570WA, CAALFM_C300790WA, CAALFM_C104780CA, ERG12, KIN2, RPA190, CAALFM_C200790CA, REV3, STT4, CMK2, KIN28, CAALFM_C207200WA, RIM15, PRS5, CAALFM_C204340CA,
VPS34, DAK2, XKS1, PFK26, MUQ1, PIS1, CAALFM_CR03740CA, URK1, GCN2, YCK22, ATG1, KNS1, CAALFM_C111080WA, MEC1, RAD32, ERG8, CEK1, PTH1, CAALFM_C401820CA, CLN3, CAALFM_C407060WA, ADO1, CAALFM_C700330CA, CAALFM_C405630WA, CAALFM_CR05550CA,
RPO26, CAALFM_C601550CA, PKH2, HOG1, CAALFM_C602160WA, CAALFM_C700580CA, BUD16, PKH3, CAK1, CAALFM_C210060CA, CAALFM_CR07700WA, CAALFM_C302690CA
